NCLN
Homo sapiens, miEAA, miRTarBase mature

microRNAs (28):
- hsa-miR-548ah-5p
- hsa-miR-6797-5p
- hsa-miR-4671-5p
- hsa-miR-4456
- hsa-miR-331-3p
- hsa-miR-4782-5p
- hsa-miR-769-5p
- hsa-miR-615-3p
- hsa-miR-520g-3p
- hsa-miR-2467-3p
- hsa-miR-6859-3p
- hsa-miR-520h
- hsa-miR-548s
- hsa-miR-4257
- hsa-miR-5580-5p
- hsa-miR-3616-3p
- hsa-miR-1299
- hsa-miR-516b-5p
- hsa-let-7e-5p
- hsa-miR-6515-5p
- hsa-miR-3609
- hsa-miR-5706
- hsa-miR-4786-5p
- hsa-miR-4511
- hsa-miR-1249-5p
- hsa-miR-582-3p
- hsa-miR-152-5p
- hsa-miR-3926
